# glial cell projection elongation

Organism: Drosophila melanogaster
Source: Gene Ontology annotations
Aspect: biological process
Evidence codes: IMP mutant phenotype

The process of creating an elongation or projection from a glial cell.

Genes annotated directly (2):
- htl (heartless): acts upstream of positive effect, IMP PMID:36898998
- pyr (pyramus): acts upstream of positive effect, IMP PMID:36898998

Identifier: GO:0106091
Parent terms: is a cell projection morphogenesis; part of glial cell development
